Organism: Homo sapiens
Source: Harmonizome dataset GO Cellular Component Annotations 2015 (part 3 of 3)
Set type: cellular component

Genes, continued:
RHOU, RHOXF1, RHOXF2, RHOXF2B, RHPN2, RIBC2, RIC8B, RIDA, RIF1, RIGI, RILP, RILPL1, RILPL2, RIN1, RIN3, RING1, RINL, RINT1, RIOX1, RIOX2, RIPK1, RIPK2, RIPK3, RIPOR2, RIPPLY1,
RIPPLY2, RIPPLY3, RIT2, RITA1, RLF, RLIM, RMDN1, RMDN2, RMDN3, RMI1, RMI2, RMND1, RMP64, RNASE2, RNASEH1, RNASEH2A, RNASEH2B, RNASEH2C, RNASEL, RNASET2, RND1, RND2, RNF10, RNF103, RNF11,
RNF111, RNF112, RNF114, RNF122, RNF126, RNF128, RNF130, RNF138, RNF139, RNF14, RNF144A, RNF146, RNF151, RNF152, RNF168, RNF169, RNF17, RNF187, RNF19A, RNF19B, RNF2, RNF20, RNF213, RNF216, RNF25,
RNF32, RNF34, RNF38, RNF4, RNF40, RNF6, RNF7, RNF8, RNGTT, RNMT, RNPC3, RNPS1, ROCK1, ROCK2, ROMO1, ROPN1, RORA, RORC, RP2, RP9, RPA1, RPA2, RPA4, RPAIN, RPAP1,
RPAP2, RPE65, RPF1, RPF2, RPGR, RPGRIP1L, RPH3A, RPIA, RPL10, RPL10A, RPL10L, RPL11, RPL13, RPL13A, RPL15, RPL18, RPL19, RPL21, RPL22, RPL22L1, RPL23, RPL23A, RPL27, RPL28, RPL3,
RPL30, RPL32, RPL34, RPL35, RPL35A, RPL36, RPL36A, RPL37A, RPL3L, RPL4, RPL5, RPL6, RPL7, RPL7A, RPL7L1, RPL8, RPL9, RPLP0, RPN1, RPN2, RPP21, RPP25L, RPP30, RPP38, RPP40,
RPRD1B, RPS10, RPS11, RPS13, RPS14, RPS15, RPS17, RPS18, RPS19, RPS19BP1, RPS2, RPS23, RPS24, RPS25, RPS27, RPS27A, RPS27L, RPS3, RPS3A, RPS4X, RPS4Y1, RPS4Y2, RPS6, RPS6KA1, RPS6KA2,
RPS6KA3, RPS6KA4, RPS6KA5, RPS6KA6, RPS6KB1, RPS6KB2, RPS6KC1, RPS6KL1, RPS7, RPS8, RPS9, RPSA, RPTOR, RPUSD4, RRAGA, RRAGB, RRAGC, RRAGD, RRAS2, RRBP1, RREB1, RRM2, RRN3, RRP1, RRP12,
RRP15, RRP1B, RRP36, RRP8, RRP9, RRS1, RSAD1, RSAD2, RSBN1, RSBN1L, RSF1, RSL1D1, RSL24D1, RSPH1, RSPH4A, RSPH9, RSPO1, RSRC1, RTCA, RTCB, RTEL1, RTF1, RTL10, RTN2, RTN3,
RTN4, RTN4IP1, RTN4R, RTRAF, RUBCN, RUFY1, RUFY2, RUMY1, RUNX1, RUNX1T1, RUNX3, RUSC1, RUSC2, RUVBL1, RUVBL2, RWDD3, RXRA, RXRB, RXYLT1, RYK, RYR1, RYR2, S100A1, S100A11, S100A12,
S100A13, S100A14, S100A16, S100A3, S100A4, S100A5, S100A6, S100A7, S100A8, S100A9, S100B, S100P, S100PBP, S1PR1, SACK1G, SACM1L, SACS, SAE1, SAFB, SAFB2, SAGE1, SALL1, SALL3, SALL4, SAMD11,
SAMD4B, SAMD9, SAMD9L, SAMHD1, SAMM50, SAMSN1, SAP25, SAP30BP, SAP30L, SAPCD2, SAR1A, SARDH, SARM1, SARNP, SARS1, SARS2, SART1, SART3, SASH3, SASS6, SATB1, SAV1, SAXO6, SAYSD1, SBDS,
SBF1, SCAF1, SCAF11, SCAI, SCAMP1, SCAMP2, SCAND1, SCAND3, SCAP, SCAPER, SCCPDH, SCD, SCFD1, SCG2, SCG5, SCGB1A1, SCIN, SCLT1, SCMH1, SCML1, SCML2, SCML4, SCN5A, SCN8A, SCNN1A,
SCNN1D, SCO1, SCO2, SCOC, SCP2, SCRN1, SCRT1, SCX, SCYL1, SCYL2, SCYL3, SDAD1, SDCBP, SDCCAG8, SDF4, SDHA, SDHAF1, SDHAF2, SDHB, SDHC, SDHD, SDR39U1, SDR9C7, SDS, SDSL,
SEC13, SEC14L1, SEC14L2, SEC16A, SEC16B, SEC22B, SEC22C, SEC23A, SEC23B, SEC23IP, SEC31A, SEC61A1, SEC61B, SEC62, SEC63, SECISBP2, SECTM1, SEH1L, SEL1L3, SELE, SELENBP1, SELENOK, SELENOM, SELENOS, SEMA3B,
SEMA4F, SEMG1, SEMG2, SENP1, SENP2, SENP3, SENP5, SENP7, SENP8, SEPSECS, SEPTIN10, SEPTIN12, SEPTIN14, SEPTIN2, SEPTIN3, SEPTIN4, SEPTIN5, SEPTIN6, SEPTIN7, SEPTIN8, SEPTIN9, SERAC1, SERBP1, SERF2, SERGEF,
SERHL2, SERINC3, SERINC5, SERP1, SERPINA1, SERPINA3, SERPINA5, SERPINB10, SERPINB13, SERPINB3, SERPINB6, SERPINB9, SERPINE2, SERPINF1, SERPINH1, SERTAD2, SERTAD3, SERTAD4, SESN1, SESN2, SESN3, SET, SETBP1, SETD1A, SETD1B,
SETD2, SETD6, SETD7, SETDB1, SETDB2, SETMAR, SETSIP, SETX, SEZ6, SF1, SF3B1, SF3B5, SFI1, SFMBT1, SFMBT2, SFN, SFPQ, SFR1, SFRP4, SFSWAP, SFTPB, SFTPC, SFTPD, SFXN1, SFXN3,
SFXN4, SGCA, SGCB, SGCD, SGCE, SGCG, SGCZ, SGIP1, SGK1, SGK2, SGMS1, SGMS2, SGO1, SGO2, SGPL1, SGPP2, SGSM1, SH2B1, SH3BGRL, SH3BGRL3, SH3BP4, SH3BP5, SH3D19, SH3GL1, SH3GLB2,
SH3KBP1, SH3PXD2A, SH3PXD2B, SH3RF1, SH3TC2, SHARPIN, SHH, SHMT1, SHMT2, SHOC2, SHOX, SHOX2, SHPRH, SHQ1, SHROOM2, SHROOM3, SHROOM4, SI, SIAE, SIAH1, SIAH2, SIAH3, SIGMAR1, SIK2, SIL1,
SIM1, SIN3A, SIN3B, SIPA1, SIPA1L1, SIRT1, SIRT2, SIRT3, SIRT4, SIRT5, SIRT6, SIRT7, SIVA1, SIX1, SIX2, SIX3, SIX4, SIX5, SIX6, SKA1, SKAP1, SKI, SKIC2, SKIC3, SKIC8,
SKIDA1, SKIL, SKOR1, SKOR2, SKP2, SLA, SLA2, SLAIN2, SLAMF1, SLBP, SLC10A2, SLC11A1, SLC11A2, SLC15A3, SLC16A1, SLC16A13, SLC16A3, SLC18A2, SLC1A4, SLC1A5, SLC1A6, SLC22A4, SLC23A1, SLC24A5, SLC25A1,
SLC25A10, SLC25A11, SLC25A12, SLC25A13, SLC25A14, SLC25A17, SLC25A19, SLC25A20, SLC25A22, SLC25A24, SLC25A25, SLC25A26, SLC25A27, SLC25A3, SLC25A30, SLC25A31, SLC25A36, SLC25A4, SLC25A42, SLC25A5, SLC25A6, SLC26A11, SLC26A6, SLC26A7, SLC27A1,
SLC27A2, SLC27A5, SLC29A2, SLC2A1, SLC2A14, SLC2A4, SLC2A4RG, SLC2A8, SLC30A1, SLC30A2, SLC30A3, SLC30A4, SLC30A5, SLC30A6, SLC30A7, SLC30A8, SLC30A9, SLC31A1, SLC31A2, SLC34A1, SLC35A1, SLC35A2, SLC35A3, SLC35B1, SLC35B2,
SLC35B3, SLC35B4, SLC35C1, SLC35F6, SLC35G2, SLC35H1, SLC36A1, SLC37A4, SLC38A10, SLC38A11, SLC38A9, SLC39A13, SLC39A14, SLC39A2, SLC39A4, SLC39A6, SLC39A7, SLC3A2, SLC40A1, SLC4A1, SLC4A1AP, SLC50A1, SLC5A5, SLC66A1, SLC66A3,
SLC6A17, SLC7A11, SLC7A5, SLC7A6OS, SLC8A3, SLC9A1, SLC9A6, SLC9A7, SLC9A9, SLF1, SLF2, SLFN11, SLFN5, SLIRP, SLIT3, SLMAP, SLN, SLU7, SMAD1, SMAD2, SMAD3, SMAD4, SMAD5, SMAD6, SMAD7,
SMAD9, SMARCA1, SMARCA2, SMARCA4, SMARCA5, SMARCAL1, SMARCB1, SMARCC1, SMARCD2, SMARCD3, SMARCE1, SMC1A, SMC2, SMC3, SMC4, SMC5, SMC6, SMCHD1, SMCP, SMG1, SMG5, SMG6, SMG7, SMIM14, SMNDC1,
SMO, SMOX, SMPD1, SMPD4, SMPX, SMTN, SMU1, SMUG1, SMURF1, SMURF2, SMYD1, SMYD2, SNAI1, SNAI2, SNAI3, SNAP23, SNAP25, SNAP29, SNAP91, SNAPC2, SNAPC3, SNAPC4, SNAPC5, SNAPIN, SNCA,
SNCAIP, SNCB, SNCG, SND1, SNF8, SNRK, SNRNP200, SNRNP25, SNRNP35, SNRNP70, SNRPA, SNRPB2, SNRPD1, SNRPE, SNTA1, SNTB1, SNTG1, SNTG2, SNU13, SNURF, SNW1, SNX1, SNX10, SNX11, SNX12,
SNX13, SNX15, SNX16, SNX17, SNX18, SNX2, SNX20, SNX27, SNX3, SNX30, SNX32, SNX33, SNX6, SNX7, SNX8, SNX9, SOAT1, SOAT2, SOCS1, SOCS7, SOD1, SOD2, SOD3, SOHLH1, SORBS1,
SORBS2, SORBS3, SORL1, SORT1, SOST, SOX1, SOX10, SOX11, SOX12, SOX13, SOX15, SOX17, SOX18, SOX2, SOX21, SOX3, SOX30, SOX4, SOX6, SOX7, SOX8, SOX9, SP1, SP100, SP110,
SP140, SP140L, SP2, SP3, SP4, SP5, SP6, SP7, SP8, SP9, SPACA3, SPACA4, SPACA7, SPACA9, SPACDR, SPAG1, SPAG16, SPAG4, SPAG5, SPAG6, SPAG7, SPAG8, SPAG9, SPANXB1, SPANXC,
SPANXD, SPARC, SPART, SPAST, SPATA16, SPATA18, SPATA2, SPATA22, SPATA24, SPATA31F1, SPATA31H1, SPATA33, SPATA7, SPATC1, SPATS2L, SPC24, SPC25, SPCS3, SPDEF, SPDL1, SPDYA, SPDYC, SPECC1, SPECC1L, SPEF1,
SPEF2, SPEG, SPESP1, SPG11, SPG21, SPG7, SPHK1, SPHKAP, SPIB, SPIC, SPICE1, SPIDR, SPIN1, SPIN2A, SPIN2B, SPINK5, SPIRE1, SPIRE2, SPMAP2, SPMIP4, SPMIP6, SPMIP9, SPO11, SPOP, SPOPL,
SPOUT1, SPPL3, SPR, SPRN, SPRTN, SPRY2, SPRY4, SPRYD4, SPTA1, SPTAN1, SPTB, SPTBN1, SPTLC2, SPX, SPZ1, SQSTM1, SRA1, SRC, SRCAP, SRCIN1, SRD5A3, SREBF1, SREBF2, SRF, SRFBP1,
SRGAP2, SRGN, SRI, SRP14, SRP19, SRP54, SRP68, SRP72, SRPK1, SRPK2, SRPRA, SRPX, SRRM1, SRRM4, SRRT, SRSF1, SRSF10, SRSF11, SRSF2, SRSF4, SRSF5, SRSF7, SRSF8, SRSF9, SRY,
SS18, SS18L1, SSB, SSBP1, SSBP2, SSBP3, SSBP4, SSH1, SSH2, SSH3, SSNA1, SSPN, SSR1, SSR2, SSRP1, SSU72, SSX1, SSX2IP, SSX3, SSX5, SSX7, ST18, ST8SIA2, STAG1, STAG2,
STAG3, STAM2, STAMBP, STAP1, STARD13, STARD3, STARD3NL, STARD4, STARD7, STARD9, STAT1, STAT3, STAT5B, STAU1, STAU2, STC1, STC2, STEAP1, STEAP1B, STEAP2, STEAP3, STEAP4, STH, STIL, STIM1,
STIM2, STING1, STIP1, STK11, STK11IP, STK16, STK17A, STK17B, STK24, STK25, STK26, STK3, STK31, STK35, STK36, STK38, STK38L, STK39, STK4, STMN2, STMN3, STMN4, STN1, STOM, STOML2,
STON2, STOX1, STPG1, STRA13, STRA8, STRADA, STRADB, STRAP, STRBP, STRIP1, STRN3, STS, STT3B, STUB1, STX10, STX11, STX12, STX16, STX17, STX18, STX19, STX1A, STX1B, STX2, STX3,
STX4, STX5, STX6, STX7, STX8, STXBP1, STXBP2, STXBP3, STXBP4, STXBP5, STYX, SUB1, SUCLA2, SUCLG1, SUCLG2, SUCO, SUDS3, SUFU, SUGCT, SUGT1, SULF1, SULF2, SULT2B1, SUMO1, SUMO2,
SUMO3, SUMO4, SUN1, SUN2, SUPT16H, SUPT20H, SUPT3H, SUPT4H1, SUPT5H, SUPT6H, SUPT7L, SUPV3L1, SURF2, SURF4, SURF6, SUV39H1, SUZ12, SV2A, SV2B, SV2C, SVIL, SVOP, SWAP70, SWI5, SWSAP1,
SYAP1, SYBU, SYCE3, SYCP1, SYCP2, SYCP3, SYF2, SYK, SYMPK, SYN1, SYN3, SYNCRIP, SYNDIG1L, SYNE1, SYNE2, SYNE3, SYNGR1, SYNGR3, SYNJ2BP, SYNM, SYNPO, SYNPO2, SYNPO2L, SYNRG, SYP,
SYPL1, SYPL2, SYS1, SYT1, SYT11, SYT13, SYT17, SYT2, SYT3, SYT4, SYT5, SYT7, SYT8, SYT9, SYTL1, SYTL2, SYTL3, SYTL4, SYTL5, SYVN1, SZT2, TACC1, TACC2, TACC3, TACO1,
TACR3, TACSTD2, TADA2A, TADA3, TAF10, TAF11, TAF13, TAF15, TAF1A, TAF1B, TAF3, TAF4B, TAF5, TAF5L, TAF6, TAF7, TAF8, TAFA1, TAFAZZIN, TAGLN3, TAL1, TALDO1, TANGO2, TAOK2, TAP1,
TAPBP, TARBP1, TARBP2, TARDBP, TARS1, TAS2R16, TASOR2, TAT, TATDN1, TATDN2, TATDN3, TAX1BP3, TBATA, TBC1D1, TBC1D14, TBC1D15, TBC1D17, TBC1D2, TBC1D20, TBC1D21, TBC1D25, TBC1D31, TBC1D5, TBC1D7, TBCA,
TBCB, TBCC, TBCCD1, TBCEL, TBL1X, TBL1XR1, TBL2, TBL3, TBP, TBPL2, TBR1, TBX1, TBX10, TBX18, TBX19, TBX2, TBX20, TBX21, TBX22, TBX3, TBX4, TBX5, TBX6, TBXA2R, TBXT,
TC2N, TCAIM, TCEA1, TCEA2, TCEA3, TCEAL1, TCEAL2, TCEAL3, TCEAL4, TCEAL5, TCEAL7, TCEAL8, TCEANC, TCEANC2, TCERG1, TCF12, TCF15, TCF19, TCF20, TCF21, TCF23, TCF24, TCF25, TCF3, TCF4,
TCF7, TCF7L1, TCF7L2, TCFL5, TCHH, TCHP, TCIRG1, TCL1A, TCN2, TCOF1, TCP1, TCP10L, TCTN1, TCTN2, TDG, TDP1, TDP2, TDRD1, TDRD3, TDRD5, TDRD6, TDRD7, TDRD9, TDRKH, TDRP,
TEAD1, TEAD2, TEC, TECPR1, TECR, TEF, TEFM, TEKT1, TEKT2, TEKT3, TEKT4, TEKT5, TELO2, TEN1, TENM1, TENM4, TENT4A, TENT4B, TEPSIN, TERF1, TERF2, TERF2IP, TERT, TES, TESC,
TESK2, TESMIN, TET1, TET3, TEX10, TEX14, TEX22, TEX261, TEX35, TF, TFAM, TFAP2A, TFAP2B, TFAP2C, TFAP2D, TFAP2E, TFAP4, TFB1M, TFB2M, TFCP2, TFCP2L1, TFDP2, TFDP3, TFE3, TFEB,
TFF3, TFPI, TFPI2, TFPT, TFRC, TGFA, TGFB1, TGFB1I1, TGFB2, TGFB3, TGFBI, TGFBR1, TGFBR3, TGIF2LX, TGIF2LY, TGM2, TGM4, TGOLN2, TGS1, TH, THAP1, THAP12, THAP2, THAP5, THAP6,
THAP7, THBS1, THBS2, THBS4, THEM4, THEMIS, THEMIS2, THG1L, THNSL1, THOC1, THOC3, THOC5, THOC6, THOC7, THRA, THRAP3, THRB, THUMPD3, THY1, THYN1, TIA1, TIAL1, TICRR, TIGD1, TIGD2,
TIGD3, TIGD4, TIGD5, TIGD6, TIGD7, TIMCC, TIMELESS, TIMM10, TIMM13, TIMM23, TIMM44, TIMM50, TIMM8A, TIMM9, TIMMDC1, TIMP3, TINF2, TIPARP, TIPIN, TIPRL, TIRAP, TJAP1, TJP1, TJP3, TKFC,
TKT, TKTL1, TLCD3B, TLE1, TLE2, TLE3, TLE4, TLE5, TLE6, TLK1, TLK2, TLN2, TLR7, TLR9, TLX1, TLX2, TLX3, TM7SF2, TM9SF1, TM9SF2, TMA16, TMBIM1, TMBIM6, TMC6, TMC8,
TMCO1, TMCO2, TMCO6, TMED1, TMED10, TMED2, TMED3, TMED5, TMED9, TMEM100, TMEM106B, TMEM115, TMEM117, TMEM119, TMEM126A, TMEM127, TMEM135, TMEM143, TMEM150A, TMEM150B, TMEM150C, TMEM160, TMEM165, TMEM168, TMEM186,
TMEM187, TMEM190, TMEM192, TMEM198, TMEM214, TMEM216, TMEM235, TMEM247, TMEM250, TMEM33, TMEM35A, TMEM38B, TMEM43, TMEM50A, TMEM50B, TMEM53, TMEM59, TMEM64, TMEM65, TMEM67, TMEM70, TMEM74, TMEM89, TMEM8B, TMEM9,
TMEM97, TMEM98, TMF1, TMLHE, TMOD1, TMPO, TMPRSS3, TMSB10, TMSB4X, TMSB4Y, TMT1A, TMTC1, TMTC2, TMX1, TMX3, TMX4, TNF, TNFAIP1, TNFAIP3, TNFRSF1A, TNFRSF1B, TNIK, TNIP1, TNIP2, TNK2,
TNKS, TNKS2, TNNC1, TNNI2, TNP1, TNP2, TNPO1, TNPO2, TNPO3, TNR, TNRC18, TNRC6A, TNRC6B, TNS1, TNS4, TOB1, TOB2, TOE1, TOM1, TOM1L1, TOMM20, TOMM22, TOMM34, TOMM40, TOMM5,
TOMM6, TOMM7, TOMM70, TOP1, TOP1MT, TOP2A, TOP2B, TOP3A, TOP3B, TOPBP1, TOPORS, TOR1A, TOR1AIP1, TOR1AIP2, TOR1B, TOR3A, TOX, TOX2, TOX3, TP53, TP53AIP1, TP53BP1, TP53BP2, TP53INP1, TP53INP2,
TP53RK, TP53TG5, TP63, TP73, TPBG, TPD52, TPGS1, TPI1, TPM1, TPM3, TPM4, TPO, TPP1, TPP2, TPPP, TPR, TPRG1L, TPRKB, TPRX1, TPST2, TPT1, TPX2, TRA2A, TRA2B, TRADD,
TRAF3, TRAF4, TRAF5, TRAF6, TRAF7, TRAIP, TRAK1, TRAK2, TRAM1, TRAP1, TRAPPC1, TRAPPC11, TRAPPC12, TRAPPC2, TRAPPC2L, TRAPPC3, TRAPPC3L, TRAPPC4, TRAPPC5, TRAPPC6A, TRAPPC6B, TRAPPC8, TRAPPC9, TRDMT1, TRDN,
TREM2, TREML1, TRERF1, TREX1, TREX2, TRH, TRIAP1, TRIB1, TRIB2, TRIB3, TRIM11, TRIM21, TRIM22, TRIM23, TRIM24, TRIM27, TRIM28, TRIM29, TRIM3, TRIM31, TRIM32, TRIM33, TRIM35, TRIM36, TRIM37,
TRIM39, TRIM41, TRIM47, TRIM5, TRIM55, TRIM59, TRIM63, TRIM67, TRIM68, TRIM69, TRIM7, TRIM71, TRIM8, TRIM9, TRIOBP, TRIP10, TRIP11, TRIP12, TRIP13, TRIP4, TRIP6, TRIT1, TRMT10A, TRMT10C, TRMT2B,
TRMT5, TRMT6, TRMT61A, TRMT61B, TRMU, TRNAU1AP, TRNP1, TRNT1, TRO, TRPA1, TRPC4, TRPC7, TRPM4, TRPS1, TRPV2, TRPV4, TRRAP, TSBP1, TSC1, TSC2, TSC22D1, TSC22D3, TSC22D4, TSEN15, TSEN2,
TSEN34, TSEN54, TSFM, TSG101, TSHZ1, TSHZ2, TSHZ3, TSKS, TSLIG3B, TSN, TSNAX, TSPO, TSPO2, TSPOAP1, TSPY2, TSPY4, TSPY8, TSPYL1, TSPYL2, TSPYL4, TSPYL5, TSPYL6, TSR1, TSR2, TSSK1B,
TSSK2, TSSK3, TSSK4, TSSK6, TST, TSTD1, TTBK1, TTBK2, TTC1, TTC17, TTC19, TTC21B, TTC28, TTC3, TTC8, TTF1, TTI2, TTK, TTLL11, TTLL3, TTLL4, TTLL5, TTLL7, TTN, TTPA,
TUB, TUBA1A, TUBA1C, TUBA3E, TUBB, TUBB2A, TUBB2B, TUBB3, TUBB4A, TUBB4B, TUBB6, TUBD1, TUBG1, TUBG2, TUBGCP2, TUBGCP3, TUBGCP4, TUBGCP5, TUBGCP6, TUFM, TULP3, TUSC2, TUSC3, TUT1, TUT4,
TWF1, TWF2, TWIST1, TWIST2, TWNK, TXK, TXN, TXN2, TXNDC11, TXNDC2, TXNDC5, TXNDC8, TXNDC9, TXNIP, TXNL1, TXNRD1, TXNRD2, TXNRD3, TYK2, TYMS, TYR, TYRO3, TYRP1, TYSND1, U2SURP,
UACA, UBA1, UBA2, UBA3, UBA5, UBA52, UBA7, UBAC1, UBAC2, UBAP1, UBASH3A, UBASH3B, UBB, UBD, UBE2A, UBE2B, UBE2E1, UBE2E3, UBE2G2, UBE2I, UBE2J2, UBE2K, UBE2L3, UBE2N, UBE2NL,
UBE2O, UBE2Q1, UBE2T, UBE2V2, UBE2W, UBE3A, UBE3B, UBE3C, UBE4B, UBIAD1, UBL5, UBLCP1, UBN1, UBOX5, UBP1, UBQLN1, UBQLN2, UBQLN4, UBR4, UBR5, UBTF, UBTFL1, UBXN1, UBXN11, UBXN2A,
UBXN2B, UBXN4, UBXN6, UCHL3, UCHL5, UCK2, UCKL1, UCP1, UCP3, UFD1, UFL1, UFM1, UFSP2, UGGT1, UGGT2, UGP2, UGT1A1, UGT1A10, UGT1A3, UGT1A4, UGT1A6, UGT1A7, UGT1A8, UGT1A9, UGT2A3,
UGT2B10, UGT2B11, UGT2B15, UGT2B17, UGT2B28, UGT2B4, UGT2B7, UGT3A2, UGT8, UHMK1, UHRF1, UHRF2, UIMC1, ULBP1, ULK1, UMOD, UMPS, UNC119, UNC13B, UNC13D, UNC45A, UNC93B1, UNCX, UNG, UNKL,
UPF1, UPF2, UPF3A, UPF3B, UPK1A, UPRT, UQCC1, UQCC2, UQCC5, UQCRC1, UQCRC2, UQCRFS1, UQCRH, UQCRQ, URAD, URB1, URB2, URGCP, URI1, UROS, USB1, USE1, USF1, USF2, USH1C,
USH1G, USH2A, USO1, USP1, USP10, USP11, USP13, USP14, USP15, USP16, USP17L1, USP17L10, USP17L11, USP17L12, USP17L13, USP17L17, USP17L18, USP17L19, USP17L2, USP17L20, USP17L21, USP17L22, USP17L3, USP17L4, USP17L5,
USP17L7, USP17L8, USP18, USP2, USP20, USP25, USP26, USP28, USP29, USP30, USP31, USP32, USP33, USP34, USP36, USP37, USP4, USP40, USP44, USP47, USP48, USP49, USP5, USP6, USP6NL,
USP7, USP8, UTF1, UTP11, UTP14A, UTP14C, UTP15, UTP18, UTP20, UTP23, UTP25, UTP3, UTP4, UTP6, UTRN, UTS2R, UTY, UVRAG, UVSSA, UXS1, UXT, VAC14, VAMP1, VAMP2, VAMP3,
VAMP4, VAMP5, VAMP7, VAMP8, VANGL2, VAPA, VAPB, VARS1, VARS2, VASH1, VASN, VASP, VAX1, VAX2, VBP1, VCAM1, VCAN, VCL, VCP, VCPIP1, VCX, VCX3A, VCX3B, VDAC1, VDAC2,
VDAC3, VDR, VEGFA, VENTX, VEZF1, VEZT, VGF, VGLL1, VGLL2, VGLL3, VGLL4, VHL, VILL, VIM, VIPAS39, VIRMA, VMA21, VMA22, VMP1, VOPP1, VPREB3, VPS11, VPS13A, VPS16, VPS18,
VPS25, VPS26A, VPS26B, VPS26C, VPS28, VPS29, VPS33A, VPS33B, VPS35, VPS35L, VPS36, VPS37A, VPS37B, VPS41, VPS45, VPS4A, VPS4B, VPS51, VPS52, VPS53, VPS54, VPS72, VRK1, VRK2, VRK3,
VSX1, VSX2, VTI1A, VTI1B, VWA5A, VWA8, VWF, WAC, WAPL, WARS1, WAS, WASF1, WASF2, WASF3, WASHC1, WASHC2A, WASHC2C, WASHC3, WASHC4, WASHC5, WASL, WBP11, WBP2NL, WDFY1, WDFY3,
WDPCP, WDR1, WDR11, WDR12, WDR19, WDR3, WDR33, WDR35, WDR36, WDR4, WDR43, WDR44, WDR46, WDR48, WDR5, WDR55, WDR62, WDR74, WDR75, WDR77, WDTC1, WEE1, WFS1, WHR1, WIPF1,
WIPF2, WIPI1, WIPI2, WIZ, WRAP53, WRAP73, WRN, WRNIP1, WT1, WTAP, WTIP, WWC1, WWOX, WWP1, WWP2, WWTR1, XAB2, XAF1, XBP1, XDH, XIAP, XPA, XPC, XPNPEP3, XPO1,
XPO5, XPO6, XPO7, XPR1, XRCC1, XRCC2, XRCC3, XRCC4, XRCC5, XRCC6, XRN1, XRN2, XRRA1, YAF2, YAP1, YARS1, YARS2, YBEY, YBX1, YBX2, YBX3, YEATS2, YEATS4, YES1, YIF1A,
YIPF1, YIPF2, YIPF3, YIPF4, YIPF5, YIPF6, YKT6, YLPM1, YPEL1, YPEL2, YPEL3, YPEL4, YRDC, YTHDC1, YTHDC2, YTHDF2, YWHAB, YWHAE, YWHAZ, YY1, YY1AP1, YY2, ZBED1, ZBED4, ZBED6,
ZBP1, ZBTB1, ZBTB12, ZBTB14, ZBTB16, ZBTB18, ZBTB2, ZBTB20, ZBTB21, ZBTB22, ZBTB24, ZBTB3, ZBTB32, ZBTB33, ZBTB35, ZBTB37, ZBTB38, ZBTB39, ZBTB4, ZBTB40, ZBTB41, ZBTB42, ZBTB43, ZBTB44, ZBTB45,
ZBTB46, ZBTB47, ZBTB49, ZBTB5, ZBTB6, ZBTB7A, ZBTB7B, ZBTB8A, ZBTB8B, ZBTB9, ZC3H12D, ZC3H14, ZC3H15, ZC3H3, ZC3H7A, ZC3H7B, ZC3H8, ZC3HAV1, ZC3HC1, ZC4H2, ZCCHC17, ZCCHC7, ZCCHC8, ZDHHC1, ZDHHC11,
ZDHHC12, ZDHHC13, ZDHHC14, ZDHHC15, ZDHHC17, ZDHHC18, ZDHHC19, ZDHHC2, ZDHHC21, ZDHHC22, ZDHHC3, ZDHHC4, ZDHHC6, ZDHHC7, ZDHHC8, ZDHHC9, ZEB1, ZEB2, ZFAND2A, ZFAND2B, ZFAT, ZFHX2, ZFHX3, ZFHX4, ZFP1,
ZFP14, ZFP2, ZFP28, ZFP3, ZFP30, ZFP36, ZFP36L1, ZFP36L2, ZFP37, ZFP41, ZFP42, ZFP62, ZFP64, ZFP69, ZFP69B, ZFP82, ZFP90, ZFP91, ZFP92, ZFPL1, ZFPM1, ZFPM2, ZFR, ZFX, ZFY,
ZFYVE1, ZFYVE16, ZFYVE19, ZFYVE21, ZFYVE26, ZFYVE27, ZFYVE9, ZGLP1, ZGPAT, ZHX1, ZHX2, ZHX3, ZIC1, ZIC2, ZIC3, ZIC4, ZIC5, ZIK1, ZIM2, ZIM3, ZKSCAN1, ZKSCAN2, ZKSCAN3, ZKSCAN4, ZKSCAN5,
ZKSCAN7, ZKSCAN8, ZMAT1, ZMAT2, ZMAT3, ZMAT4, ZMIZ1, ZMIZ2, ZMYM1, ZMYM3, ZMYM4, ZMYM5, ZMYM6, ZMYND11, ZMYND15, ZMYND8, ZNF10, ZNF100, ZNF101, ZNF106, ZNF107, ZNF112, ZNF114, ZNF117, ZNF12,
ZNF121, ZNF124, ZNF132, ZNF133, ZNF134, ZNF135, ZNF136, ZNF138, ZNF14, ZNF140, ZNF141, ZNF142, ZNF146, ZNF148, ZNF154, ZNF155, ZNF157, ZNF16, ZNF160, ZNF165, ZNF169, ZNF17, ZNF174, ZNF175, ZNF18,
ZNF180, ZNF181, ZNF182, ZNF184, ZNF185, ZNF189, ZNF19, ZNF195, ZNF197, ZNF2, ZNF20, ZNF200, ZNF202, ZNF205, ZNF207, ZNF208, ZNF211, ZNF212, ZNF213, ZNF214, ZNF215, ZNF219, ZNF22, ZNF221, ZNF222,
ZNF223, ZNF224, ZNF225, ZNF226, ZNF227, ZNF229, ZNF23, ZNF230, ZNF232, ZNF233, ZNF234, ZNF235, ZNF236, ZNF239, ZNF24, ZNF248, ZNF25, ZNF250, ZNF251, ZNF253, ZNF254, ZNF256, ZNF257, ZNF26, ZNF263,
ZNF264, ZNF266, ZNF267, ZNF268, ZNF273, ZNF274, ZNF275, ZNF276, ZNF277, ZNF28, ZNF280A, ZNF280B, ZNF280C, ZNF280D, ZNF281, ZNF282, ZNF283, ZNF284, ZNF285, ZNF286A, ZNF286B, ZNF287, ZNF292, ZNF296, ZNF3,
ZNF30, ZNF300, ZNF302, ZNF304, ZNF311, ZNF316, ZNF317, ZNF319, ZNF32, ZNF320, ZNF322, ZNF324, ZNF324B, ZNF326, ZNF329, ZNF331, ZNF333, ZNF334, ZNF335, ZNF337, ZNF33A, ZNF33B, ZNF34, ZNF341, ZNF343,
ZNF345, ZNF346, ZNF347, ZNF35, ZNF350, ZNF354A, ZNF354B, ZNF358, ZNF362, ZNF366, ZNF367, ZNF37A, ZNF382, ZNF383, ZNF384, ZNF385A, ZNF385B, ZNF385D, ZNF391, ZNF394, ZNF395, ZNF396, ZNF397, ZNF398, ZNF404,
ZNF407, ZNF408, ZNF41, ZNF410, ZNF414, ZNF415, ZNF416, ZNF417, ZNF418, ZNF419, ZNF420, ZNF423, ZNF425, ZNF426, ZNF429, ZNF43, ZNF430, ZNF431, ZNF432, ZNF433, ZNF438, ZNF439, ZNF44, ZNF440, ZNF441,
ZNF442, ZNF443, ZNF444, ZNF445, ZNF446, ZNF449, ZNF451, ZNF454, ZNF460, ZNF461, ZNF462, ZNF467, ZNF468, ZNF469, ZNF471, ZNF479, ZNF48, ZNF483, ZNF484, ZNF485, ZNF486, ZNF488, ZNF490, ZNF491, ZNF492,
ZNF493, ZNF496, ZNF497, ZNF500, ZNF501, ZNF502, ZNF503, ZNF506, ZNF507, ZNF510, ZNF511, ZNF512, ZNF512B, ZNF513, ZNF514, ZNF516, ZNF517, ZNF518A, ZNF518B, ZNF519, ZNF521, ZNF524, ZNF526, ZNF527, ZNF528,
ZNF529, ZNF530, ZNF532, ZNF534, ZNF536, ZNF540, ZNF541, ZNF543, ZNF544, ZNF546, ZNF547, ZNF548, ZNF549, ZNF550, ZNF551, ZNF552, ZNF554, ZNF555, ZNF556, ZNF557, ZNF558, ZNF559, ZNF560, ZNF561, ZNF562,
ZNF563, ZNF564, ZNF565, ZNF566, ZNF567, ZNF568, ZNF569, ZNF57, ZNF570, ZNF571, ZNF572, ZNF573, ZNF574, ZNF575, ZNF576, ZNF577, ZNF578, ZNF579, ZNF580, ZNF581, ZNF582, ZNF583, ZNF584, ZNF585A, ZNF585B,
ZNF586, ZNF587, ZNF587B, ZNF589, ZNF593, ZNF594, ZNF596, ZNF597, ZNF599, ZNF600, ZNF605, ZNF607, ZNF609, ZNF610, ZNF611, ZNF613, ZNF614, ZNF615, ZNF616, ZNF618, ZNF619, ZNF620, ZNF621, ZNF622, ZNF623,
ZNF624, ZNF625, ZNF626, ZNF627, ZNF628, ZNF629, ZNF630, ZNF638, ZNF639, ZNF644, ZNF646, ZNF648, ZNF649, ZNF652, ZNF653, ZNF654, ZNF655, ZNF658, ZNF660, ZNF662, ZNF664, ZNF665, ZNF667, ZNF668, ZNF669,
ZNF670, ZNF671, ZNF672, ZNF674, ZNF675, ZNF676, ZNF677, ZNF679, ZNF680, ZNF681, ZNF682, ZNF683, ZNF684, ZNF687, ZNF688, ZNF689, ZNF69, ZNF691, ZNF692, ZNF695, ZNF696, ZNF697, ZNF699, ZNF7, ZNF70,
ZNF700, ZNF701, ZNF703, ZNF705A, ZNF705D, ZNF705G, ZNF707, ZNF708, ZNF709, ZNF71, ZNF710, ZNF711, ZNF713, ZNF714, ZNF716, ZNF718, ZNF721, ZNF726, ZNF727, ZNF729, ZNF730, ZNF732, ZNF735, ZNF736, ZNF737,
ZNF74, ZNF740, ZNF746, ZNF749, ZNF750, ZNF75A, ZNF75D, ZNF76, ZNF761, ZNF763, ZNF764, ZNF765, ZNF766, ZNF77, ZNF770, ZNF771, ZNF772, ZNF773, ZNF774, ZNF775, ZNF776, ZNF777, ZNF778, ZNF780A, ZNF780B,
ZNF781, ZNF782, ZNF784, ZNF785, ZNF786, ZNF787, ZNF79, ZNF790, ZNF791, ZNF792, ZNF793, ZNF799, ZNF8, ZNF80, ZNF800, ZNF805, ZNF808, ZNF81, ZNF812P, ZNF813, ZNF816, ZNF821, ZNF823, ZNF827, ZNF829,
ZNF83, ZNF835, ZNF836, ZNF837, ZNF84, ZNF841, ZNF844, ZNF845, ZNF846, ZNF85, ZNF850, ZNF860, ZNF862, ZNF865, ZNF875, ZNF878, ZNF879, ZNF883, ZNF891, ZNF90, ZNF91, ZNF92, ZNF93, ZNF98, ZNF99,
ZNHIT1, ZNRF1, ZP1, ZP2, ZP3, ZPBP, ZPBP2, ZPR1, ZRANB1, ZRANB2, ZSCAN1, ZSCAN10, ZSCAN16, ZSCAN18, ZSCAN2, ZSCAN20, ZSCAN21, ZSCAN22, ZSCAN23, ZSCAN25, ZSCAN26, ZSCAN29, ZSCAN30, ZSCAN31, ZSCAN32,
ZSCAN5A, ZSCAN5B, ZSCAN9, ZSWIM1, ZSWIM7, ZSWIM9, ZW10, ZWILCH, ZWINT, ZXDA, ZXDB, ZXDC, ZYX, ZZZ3

Gene set: intracellular organelle
Organized structure of distinctive morphology and function, occurring within the cell. Includes the nucleus, mitochondria, plastids, vacuoles, vesicles, ribosomes and the cytoskeleton. Excludes the plasma membrane. (Gene Ontology, GO_0043229)
Link: http://amigo.geneontology.org/amigo/term/GO:0043229
